PMC3061884__F9
Homo sapiens, Harmonizome dataset PFOCR Pathway Figure Associations 2024

100 frequent associations obtained after p value cut off in MCL with CDCOCA (Pathway Figure Optical Character Recognition, )

Study: PMC3061884
Link: https://pfocr.wikipathways.org/figures/PMC3061884__F9.html
Set type: pathway
Association: protein-pathway associations extracted from figures in published literature
Measurement: association by literature curation

Genes (8):
- CARD11 (caspase recruitment domain family member 11)
- DBNL (drebrin like)
- NSMAF (neutral sphingomyelinase activation associated factor)
- RPL30 (ribosomal protein L30)
- SMARCE1 (SWI/SNF related BAF chromatin remodeling complex subunit E1)
- TEK (TEK receptor tyrosine kinase)
- TRAF4 (TNF receptor associated factor 4)
- YWHAZ (tyrosine 3-monooxygenase/tryptophan 5-monooxygenase activation protein zeta)
